Organism: Homo sapiens
Source: Human Phenotype Ontology gene annotations

Genes with this phenotype in their diseases (9):
- ADGRG1 (adhesion G protein-coupled receptor G1): Bilateral perisylvian polymicrogyria (ORPHA:98889, occasional)
- ATXN1 (ataxin 1): Spinocerebellar ataxia type 1 (ORPHA:98755, occasional)
- FLNC (filamin C): Muscle filaminopathy (ORPHA:171445, very rare)
- IRF6 (interferon regulatory factor 6): Cleft lip and alveolus (ORPHA:141291, frequent)
- MSX1 (msh homeobox 1): Cleft lip and alveolus (ORPHA:141291, frequent)
- NECTIN1 (nectin cell adhesion molecule 1): Cleft lip and alveolus (ORPHA:141291, frequent)
- PI4KA (phosphatidylinositol 4-kinase alpha): Bilateral perisylvian polymicrogyria (ORPHA:98889, occasional)
- SRPX2 (sushi repeat containing protein X-linked 2): Bilateral perisylvian polymicrogyria (ORPHA:98889, occasional)
- TP63 (tumor protein p63): Cleft lip and alveolus (ORPHA:141291, frequent)

Further genes annotated to more specific terms (8):
LRP12, RILPL1, NOTCH2NLC, GIPC1, ABCD3, RYR1, NUTM2B-AS1, CACNA1S

Phenotype: Abnormality of masticatory muscle
Any abnormality of the masticatory muscle.
Identifier: HP:0410011
Synonyms: Abnormality of muscles of mastication
Parent terms: is a Abnormality of jaw muscles
Child terms with annotated genes: Abnormality of masseter muscle (8)
